Organism: Homo sapiens
Source: ChEA3 tissue library, liver
Content: genes co-expressed with the factor in samples of this tissue

Co-expressed genes (300):
ZNF70, ZNF268, DCLRE1C, RP11-503N18.5, LLNLF-187D8.1, RNASEH2B, ZNF527, CNR2, ZNF66, PCDHB1, CEP83, SCRG1, CACNA1A, ZNF284, CEP152, SERAC1, ZNF26, ZNF333, RPS2P45, CD3G, RP5-994D16.11, LRRC37A, TRIM72, RP11-43P5.1, GBP1P1,
PCNX2, NEK8, RP11-358L22.2, SYT14, CDC42SE1, RP11-93O17.2, HMGN1P14, ADRB1, EYA1, CDKL1, PARD6B, STAG2, CSF2RA, UBTFL9, SUZ12P1, GDPGP1, PPIL6, RAD52, GDAP2, RPGRIP1, CELF5, SENP2, MYOG, GPATCH2, MTHFD2P1,
BLTP3A, KIAA1210, BCDIN3D, MYO3B, DCUN1D3, INTS6, FAM110D, RP11-820K3.2, DNAJB5P1, RP11-154D6.2, RSRC1, RP5-928E24.4, TOX4, CTD-2062F14.2, ZNF652, ZDHHC15, AP004290.1, GPR85, PPM1N, GCM1, ZSCAN23, SLC26A4, ZNF426, ZNF320, PLAG1,
TRO, CNKSR2, ALG14, CPEB1, TRIML2, RPL3, EFR3B, RHD, CCNDBP1, GNPTAB, ZNF688, ZNF546, SENP5, SLU7, SLC25A48, RPS3AP46, RP11-350G24.2, GRIA4, RBM14-RBM4, LMO3, ZNF280B, NOP58, RP11-111M22.2, RP11-112L18.1, TNRC6B,
PIAS2, RP11-435I10.5, OR7E148P, EIF1AXP2, SFI1, RBFOX3, HTATSF1P1, GABBR2, H4C2, PIGX, AC003002.6, RP11-113I24.1, SAMD13, CYCSP35, WDR36, MAGED4, IL5RA, ZNF738, FBXL17, RP11-537I16.2, SNHG33, SHOX, KHDC1, TNFRSF13C, ADNP,
H4C16, ZNF551, DPP6, RP11-529H22.1, RP11-631M21.7, ZNF285, RP11-584P21.4, ELAVL3, SLC30A7, RP11-701H24.9, ZNF730, C19orf44, TIAL1, FAM76A, FANCD2, SBNO1, FERRY3, RPL23A, RP11-354K4.1, USF1, RP11-308D16.1, RP11-451G4.2, TNFSF13B, CCR4, OTUD3,
RP11-185O21.1, H2AC8, AC004386.4, EMX2, PHB2, CHCHD4P5, DAAM1, SLC60A2P1, RP11-54I5.1, TIMM50, RNASEH1, ATP5PBP7, KAT7, RP11-540D14.8, FAF2P1, PGBD4, DDX43P1, MAB21L1, CRB1, CDKAL1, CBLIF, ZNF566, UBTFL11, NOP56, RBMXL3,
ERHP1, AC083899.1, RP11-346J10.3, PHIP, FGF8, RAD51C, RP11-344N17.6, AC009506.2, RP5-1106H14.1, TAFA2, SPATA17, RP11-451O18.1, GSTCD, FAM110B, ZNF506, GPALPP1, ARHGAP44, CHST5, AC091493.1, AC104297.1, CYP2T3P, MARCKSL1P1, SUMO2P6, ZRSR2, RPL7AP64,
RP11-146N23.1, RP5-1121H13.1, SAG, CFAP157, TRIM59, CDC5L, SMARCC2, SCUBE1, GRM3, OR7E55P, PAN3, RP11-708H21.1, KRTAP5-4, TPTE2P2, DNM1P47, RP11-420K10.1, BROX, MAPK6P4, MTCYBP15, CACNA1D, KLLN, RP11-117N2.2, RP11-455G16.1, CD47, ANKRD13D,
ZNF492, ZNF254, RP3-425C14.7, PAFAH1B2, AP004289.2, ZNF440, KXD1, DR1, ZBTB8B, RP11-612J15.3, C10orf67, MIR9-1HG, GRAMD4P3, ADCY9, DNASE1, WNT3, RP11-28P17.3, RP3-468K18.5, ZNF8, H4C5, H2BC26, NXPE1, MSX1, H2BC8, FKBP9P1,
CSKMT, CTD-2033A16.2, HINT3, AFG3L2P1, KCNJ13, RP5-862P8.3, RANBP1, VDAC1P6, RIPPLY3, RPL34P18, KB-1980E6.2, ZNF397, DBX1, DDX52, KIN, PCDHA9, HNRNPA1P54, FAM234B, XKR6, RP11-552E4.3, MIMS1, ZNF43, ZNF431, LNP1, ERCC4,
UST, RP11-346C16.1, C16orf54, ZDHHC2, ATP1B1P1, RBM22P2, MALRD1, KB-1247B1.1, H4C8, SNHG32, KB-1592A4.16, ALMS1, FGF18, LRRTM4, AC080125.1, KLHL30, ASZ1, RPL9P16, PCF11, RP3-468K18.7, RAPGEF6, EXOSC6, SMAD2, TBCK, ZSWIM1

Transcription factor: ZNF100 (zinc finger protein 100)
